# RUTIN

Organism: Homo sapiens
Source: Probes & Drugs

Targets (27):
- ACHE (acetylcholinesterase (Yt blood group)): biochemical pActivity 7.92
- ADRA2A (adrenoceptor alpha 2A): biochemical pActivity 5.03
- ADRA2C (adrenoceptor alpha 2C): biochemical pActivity 5.02
- AKR1B1 (aldo-keto reductase family 1 member B): biochemical pActivity 4.89
- AKR1C3 (aldo-keto reductase family 1 member C3): inhibitor
- ALB (albumin): biochemical pActivity 4.38
- BACE1 (beta-secretase 1): biochemical pActivity 8.42
- CFTR (CF transmembrane conductance regulator): biochemical pActivity 4.18
- EPHX2 (epoxide hydrolase 2): biochemical pActivity 4.61
- FBXO3 (F-box protein 3): biochemical pActivity 4.65
- GAA (alpha glucosidase): biochemical pActivity 5.5
- HMGB1 (high mobility group box 1): biochemical pActivity 6.58
- KDM1A (lysine demethylase 1A): biochemical pActivity 5.67
- KDM4E (lysine demethylase 4E): biochemical pActivity 4.85
- MAOA (monoamine oxidase A): biochemical pActivity 5.41
- MAPK1 (mitogen-activated protein kinase 1): biochemical pActivity 5.1
- MAPT (microtubule associated protein tau): biochemical pActivity 4.55
- NEU1 (neuraminidase 1): biochemical pActivity 4.51
- NMUR2 (neuromedin U receptor 2): cellular pActivity 5.92
- POLB (DNA polymerase beta): biochemical pActivity 5.05
- PPO2: biochemical pActivity 4.16
- PRSS1 (serine protease 1): biochemical pActivity 4.78
- PRSS2 (serine protease 2): biochemical pActivity 4.78
- PRSS3 (serine protease 3): biochemical pActivity 4.78
- TGR: biochemical pActivity 4.6
- XDH (xanthine dehydrogenase): biochemical pActivity 4.28
- XK (X-linked Kx blood group antigen, Kell and VPS13A binding protein): biochemical pActivity 4.01
